# granulocyte chemotaxis

Organism: Gallus gallus
Source: Gene Ontology annotations
Aspect: biological process
Evidence codes: IEA electronic annotation; ISS sequence or structural similarity

The movement of a granulocyte in response to an external stimulus.

Genes annotated directly (3):
- ANXA1 (annexin A1): involved in, IEA; ISS
- IL17RA (interleukin 17 receptor A): involved in, IEA
- IL17RC (interleukin 17 receptor C): involved in, IEA

Further genes annotated to more specific terms (24):
- A0A8V0XMR8
- A0A8V0ZS95
- BSG (basigin)
- CATH1 (cathelicidin 1)
- CCL29 (C-C motif chemokine ligand 29)
- CCL30B (C-C motif chemokine ligand 30B)
- CCL31 (C-C motif chemokine ligand 31)
- CCLI8 (C-C motif chemokine ligand 18)
- CXCL13 (C-X-C motif chemokine ligand 13)
- CXCL13L3 (C-X-C motif chemokine ligand 13-like 3)
- CXCRL (C-X-C motif chemokine receptor-like)
- DPEP1 (dipeptidase 1)
- EDN2 (endothelin 2)
- EDN3 (endothelin 3)
- GBF1 (golgi brefeldin A resistant guanine nucleotide exchange factor 1)
- IL8L1 (interleukin 8-like 1)
- IL8L2 (interleukin 8 like 2)
- ITGB2 (integrin subunit beta 2)
- LGALS3 (galectin 3)
- PIKFYVE (phosphoinositide kinase, FYVE-type zinc finger containing)
- SCG2 (secretogranin II)
- SYK (spleen associated tyrosine kinase)
- TGFB2 (transforming growth factor beta 2)
- TSTD1 (thiosulfate sulfurtransferase like domain containing 1)

Identifier: GO:0071621
Parent terms: is a leukocyte chemotaxis; is a granulocyte migration
Child terms with annotated genes: neutrophil chemotaxis (19); eosinophil chemotaxis (6)
